# protein-arginine omega-N symmetric methyltransferase activity

Organism: Dictyostelium discoideum
Source: Gene Ontology annotations
Aspect: molecular function
Evidence codes: IBA biological aspect of ancestor; IEA electronic annotation; ISS sequence or structural similarity

Catalysis of the addition of a second methyl group to methylated peptidyl-arginine. Methylation is on the terminal nitrogen (omega nitrogen) residue that is not already methylated, resulting in symmetrical peptidyl-N(omega),N'(omega)-dimethyled arginine residues.

Genes annotated directly (3):
- DDB_G0278747 (hypothetical protein): enables, IEA; IBA
- midA (DUF185 family protein): enables, IEA; ISS; IBA
- prmt5 (Skb1 family protein): enables, IEA; ISS

Identifier: GO:0035243
Synonyms: protein arginine omega-N symmetric methylase activity; protein arginine omega-N symmetric methyltransferase activity
Parent terms: is a protein-arginine N-methyltransferase activity
